Disease: optic nerve disease
Species: Rattus norvegicus
Database: Alliance of Genome Resources disease annotations
Description: A cranial nerve disease that is located in the optic nerve.
Identifier: DOID:1891
Synonyms: cranial nerve II diseases; cranial nerve II disorder; disorder of the second nerve; Neural Optical Lesion; neural-optical lesions; Optic Disk Disorder
Parent terms: is a eye disease; is a cranial nerve disease
Child terms with annotated genes: bilateral optic nerve hypoplasia (1); anterior ischemic optic neuropathy (10); optic neuritis (37); low tension glaucoma (17); optic disk drusen (2); optic nerve neoplasm (1); optic atrophy (85)
Evidence codes: IDA direct assay; IEA electronic annotation; IEP expression pattern; IMP mutant phenotype

Associated genes (54):
- Bax (BCL2 associated X, apoptosis regulator): marker, IEP PMID:24357921
- Jun (Jun proto-oncogene, AP-1 transcription factor subunit): marker, IEP PMID:10366744
- Nefm (neurofilament medium chain): marker, IEP PMID:8501527
- Ep300 (EP300 lysine acetyltransferase): implicated via orthology, IEA based on EP300 (Hsa) | marker, IEP PMID:21705428
- Nbas (NBAS subunit of NRZ tethering complex): implicated via orthology, IEA based on NBAS (Hsa)
- Ngfr (nerve growth factor receptor): implicated, IDA PMID:20943663
- Aqp4 (aquaporin 4): marker, IEP PMID:20216911
- Gdnf (glial cell derived neurotrophic factor): marker, IEP PMID:15144875
- C3 (complement C3): marker, IEP PMID:14577867
- Hgf (hepatocyte growth factor): implicated via orthology, IEA based on HGF (Hsa)
- Csf1r (colony stimulating factor 1 receptor): marker, IEP PMID:20187850
- Pecam1 (platelet and endothelial cell adhesion molecule 1): marker, IEP PMID:22336118
- Pik3cd (phosphatidylinositol-4,5-bisphosphate 3-kinase, catalytic subunit delta): implicated via orthology, IEA based on PIK3CD (Hsa)
- Ednra (endothelin receptor type A): marker, IEP PMID:18600494
- Bdnf (brain-derived neurotrophic factor): implicated via orthology, IEA based on BDNF (Hsa) | marker, IEP PMID:11050383
- Edn1 (endothelin 1): implicated via orthology, IEA based on EDN1 (Hsa) | marker, IEP PMID:18600494
- Ednrb (endothelin receptor type B): marker, IEP PMID:18600494
- Fgf2 (fibroblast growth factor 2): implicated via orthology, IEA based on FGF2 (Hsa)
- Pax6 (paired box 6): marker, IEP PMID:23297010
- Cfl1 (cofilin 1): implicated, IDA PMID:27443501
- Igf1r (insulin-like growth factor 1 receptor): marker, IEP PMID:23648097 | implicated, IMP PMID:19484445
- Kcnj10 (potassium inwardly-rectifying channel, subfamily J, member 10): marker, IEP PMID:20216911
- Atf2 (activating transcription factor 2): marker, IEP PMID:10366744
- Amigo3 (adhesion molecule with Ig like domain 3): marker, IEP PMID:23613963
- Nampt (nicotinamide phosphoribosyltransferase): implicated, IMP PMID:28032230
- Tlr2 (toll-like receptor 2): implicated, IDA PMID:19661221
- Aqp9 (aquaporin 9): marker, IEP PMID:20216911
- Neo1 (neogenin 1): marker, IEP PMID:21887516
- Adcy10 (adenylate cyclase 10): marker, IEP PMID:22649251
- Aco2 (aconitase 2): implicated via orthology, IEA based on ACO1 (Sce)
- Myrf (myelin regulatory factor): marker, IEP PMID:29915135
- Adnp (activity-dependent neuroprotector homeobox): implicated, IDA PMID:18414890
- Clu (clusterin): marker, IEP PMID:14577867
- Ptpn5 (protein tyrosine phosphatase, non-receptor type 5): marker, IEP PMID:15555919
- Ybx3 (Y box binding protein 3): marker, IEP PMID:11750989
- Pdgfb (platelet derived growth factor subunit B): marker, IEP PMID:9893812
- Pawr (pro-apoptotic WT1 regulator): marker, IEP PMID:12836167
- Csf3 (colony stimulating factor 3): implicated via orthology, IEA based on CSF3 (Hsa)
- Ntrk2 (neurotrophic receptor tyrosine kinase 2): implicated, IDA PMID:20357199; IDA PMID:34245756
- Cdk2 (cyclin dependent kinase 2): marker, IEP PMID:16723461
- Ager (advanced glycosylation end product-specific receptor): marker via orthology, IEA based on AGER (Hsa)
- Gfra1 (GDNF family receptor alpha 1): marker, IEP PMID:15144875
- Ntrk1 (neurotrophic receptor tyrosine kinase 1): implicated, IDA PMID:20943663
- Plau (plasminogen activator, urokinase): marker, IEP PMID:20798533
- Gfra2 (GDNF family receptor alpha 2): marker, IEP PMID:15144875
- Tnfrsf1a (TNF receptor superfamily member 1A): marker, IEP PMID:18552980
- Rhoa (ras homolog family member A): marker, IEP PMID:17534117
- Bcl2 (BCL2, apoptosis regulator): marker, IEP PMID:24357921
- Ctsb (cathepsin B): marker, IEP PMID:18775855
- Ngf (nerve growth factor): marker, IEP PMID:28067793
- Knstrn (kinetochore-localized astrin/SPAG5 binding protein): implicated via orthology, IEA based on KNSTRN (Hsa)
- Fto (FTO, alpha-ketoglutarate dependent dioxygenase): marker, IEP PMID:33664770
- Tradd (TNFRSF1A-associated via death domain): marker, IEP PMID:18552980
- Snw1 (SNW domain containing 1): marker, IEP PMID:25074585

Further genes annotated to more specific terms (140):
Ace, Adrb1, Afg3l1, Afg3l2, Ankfy1, Antxr1, Apoa4, Apoe, Apoh, Becn1, Borcs8, Cask, Cat, Cav1, Cav2, Ccl12, Ccl2, Ccr5, Cd59b, Cep290, Chi3l1, Chi3l3, Chia, Chial1, Chit1,
Chp1, Chp1l1, Cisd2, Coq4, Crp, Dnm1l, Efemp1, Ephx1, Epo, F5, Fdx2, Fdxr, Flt1, Gp1ba, Gstm1, Gstm2, Gstt1, Hif1a, Hspd1, Ift54, Igf1, Il21, Il6, Iqcb1, Itgb3,
Kdr, Kif1c, Klc2, LOC120102456, Mars2, Mcat, Mecr, Mfrp, Mief1, Mir210, Mmp9, Mog, mt-Atp6, mt-Nd1, mt-Nd2, mt-Nd3, mt-Nd4, mt-Nd4l, mt-Nd5, mt-Nd6, Mthfr, Mtpap, Myoc, Nefh, Nefl,
Nf1, Nkx6-2, Nos3, Nphp1, Nphp4, Nr2f1, Opa1, Opa3, Optn, Parl, Polg2, Prickle3, Prps1, Prps1l1, Prps1l3, Prpsap1, Prpsap2, Rab18, Rab3gap1, Rab3gap2, Rbmx, Rbmxl1, Rdh12, Rpgrip1, Rpl24,
Rpl24l1, RT1-B, RT1-Bb, RT1-Db1, RT1-Db2, Rtn4ip1, S100b, Sacs, Sdccag8, Sdha, Sec31a, Sec31b, Serpinf1, Slc1a1, Slc1a3, Slc44a1, Snf8, Sod1, Sod2, Ssbp1, Tbc1d20, Tbce, Tbk1, Timm13, Timm8a1,
Timm8a1-ps1, Timm8a2, Timm8b, Tlr4, Tmem126a, Tmem218, Tnf, Tp53, Tuba4a, Vamp1, Vegfa, Wdr19, Wfs1, Yme1l1, Znhit3
